InterPro Predicted Protein Domain Annotations
Organism: Homo sapiens
Source: Harmonizome
Protein domains predicted for gene products based on sequence similarity to known domain signatures

## Rad4 beta-hairpin domain 2
Genes: XPC

## Pyruvate kinase
Genes: PKLR, PKM

## TMEM101 protein
Genes: TMEM101

## Chaperone DnaJ
Genes: DNAJA1, DNAJA2, DNAJA3, DNAJA4

## Coronin 2A
Genes: CORO2A

## Nucleotidyl transferase
Genes: EIF2B3, GMPPA, GMPPB

## GOSR2/Membrin/Bos1
Genes: GOSR2

## Cyclin-G1
Genes: CCNG1

## PITH domain
Genes: PITHD1, TXNL1

## Hydantoinase/dihydropyrimidinase
Genes: CRMP1, DPYS, DPYSL2, DPYSL3, DPYSL4, DPYSL5

## Diffuse panbronchiolitis critical region protein 1
Genes: MUCL3

## Mst1 SARAH domain
Genes: STK3, STK4

## Cyclin-J
Genes: CCNJ

## Claudin-5
Genes: CLDN5

## Catechol O-methyltransferase, eukaryotic
Genes: COMT

## NADH:ubiquinone oxidoreductase, ESSS subunit
Genes: NDUFB11

## Chromosome transmission fidelity protein 8
Genes: CHTF8

## Cyclin-I2
Genes: CCNI2

## Suppressor of fused, eukaryotic
Genes: SUFU

## Centrin-2
Genes: CETN2

## Monocarboxylate transporter 2
Genes: SLC16A7

## Claudin-4
Genes: CLDN4

## Cyclin-dependent kinase 6
Genes: CDK6

## Prohibitin
Genes: PHB1, PHB2

## Gremlin-1/2
Genes: GREM1, GREM2

## FAM89B
Genes: FAM89B

## Pyruvate carboxyltransferase
Genes: HMGCL, HMGCLL1, PC

## Geminin/Multicilin
Genes: GMNN, MCIDAS

## Tumour suppressor candidate 2
Genes: TUSC2

## Phenazine biosynthesis PhzF protein
Genes: PBLD

